hypomyelinating leukodystrophy 22
Homo sapiens, Rat Genome Database disease ontology annotations

A hypomyelinating leukodystrophy characterized by global developmental delay with mildly impaired intellectual development, motor impairment with limited or no ability to walk, and dysarthria that has material basis in heterozygous mutation in the CLDN11 gene on chromosome 3q26.

Identifier: DOID:0070402
Synonyms: HLD22
Parent terms: is a autosomal dominant disease; is a hypomyelinating leukodystrophy
Evidence codes: IAGP association of genotype and phenotype

Genes annotated directly (1):
- CLDN11 (claudin 11): IAGP from ClinVar; IAGP from OMIM; IAGP from ClinVar PMID:25741868; 1 more
